Disease: polyneuropathy
Species: Caenorhabditis elegans
Database: Alliance of Genome Resources disease annotations
Description: A peripheral system disease that is characterized by damage affecting peripheral nerves (peripheral neuropathy) in roughly the same areas on both sides of the body, featuring weakness, numbness, pins-and-needles, and burning pain.
Identifier: DOID:1389
Synonyms: acquired polyneuropathies; acquired polyneuropathy; Familial Polyneuropathies; Familial Polyneuropathy; inherited polyneuropathy; motor polyneuropathies
Parent terms: is a peripheral nervous system disease
Child terms with annotated genes: hereditary sensory and autonomic neuropathy (13); 46,XY gonadal dysgenesis with minifascicular neuropathy (10); neurodevelopmental disorder with achalasia, polyneuropathy, and alacrima (1); PHARC syndrome (1); Tangier disease (1); alcoholic neuropathy (2); sensory peripheral neuropathy (3); polyradiculoneuropathy (14); demyelinating polyneuropathy (7)
Evidence codes: IEA electronic annotation

Associated genes (11):
- rpia-1 (Probable-ribose 5-phosphate isomerase): implicated via orthology, IEA based on RPIA (Hsa)
- cpi-1 (Cystatin cpi-1): marker via orthology, IEA based on CST3 (Hsa)
- K08B4.7 (Cystatin): marker via orthology, IEA based on CST3 (Hsa)
- cpi-2 (Cystatin cpi-2): marker via orthology, IEA based on CST3 (Hsa)
- srp-8 (Serpin domain-containing protein): marker via orthology, IEA based on SERPINE1 (Hsa)
- sod-2 (Superoxide dismutase): implicated via orthology, IEA based on SOD2 (Hsa)
- R09H10.3 (putative 5-hydroxyisourate hydrolase R09H10.3): implicated via orthology, IEA based on TTR (Hsa)
- srp-2 (Serpin domain-containing protein): marker via orthology, IEA based on SERPINE1 (Hsa)
- sod-3 (Superoxide dismutase): implicated via orthology, IEA based on SOD2 (Hsa)
- ZK697.8 (putative 5-hydroxyisourate hydrolase ZK697.8): implicated via orthology, IEA based on TTR (Hsa)
- rbc-1 (RAVE complex protein Rav1 C-terminal domain-containing protein): implicated via orthology, IEA based on DMXL2 (Hsa)

Further genes annotated to more specific terms (47):
- abhd-12 (Serine aminopeptidase S33 domain-containing protein)
- abt-2 (ABC transporter domain-containing protein)
- acox-1.1 (Acyl-coenzyme A oxidase acox-1.1)
- acox-1.2 (Acyl-coenzyme A oxidase acox-1.2)
- acox-1.3 (Acyl-coenzyme A oxidase acox-1.3)
- acox-1.4 (Acyl-coenzyme A oxidase acox-1.4)
- acox-1.5 (putative acyl-coenzyme A oxidase acox-1.5)
- acox-1.6 (Acyl-coenzyme A oxidase)
- atln-1 (GB1/RHD3-type G domain-containing protein)
- cct-4 (T-complex protein 1 subunit delta)
- cct-5 (T-complex protein 1 subunit epsilon)
- cct-7 (T-complex protein 1 subunit eta)
- cpr-1 (Gut-specific cysteine proteinase)
- cpr-2 (Peptidase C1A papain C-terminal domain-containing protein)
- cpr-3 (Cathepsin B-like cysteine proteinase 3)
- cpr-4 (Cathepsin B-like cysteine proteinase 4)
- cpr-5 (Cathepsin B-like cysteine proteinase 5)
- cpr-6 (Cathepsin B-like cysteine proteinase 6)
- cpr-8 (Peptidase C1A papain C-terminal domain-containing protein)
- cpr-9 (Peptidase C1A papain C-terminal domain-containing protein)
- daf-2 (Insulin-like receptor subunit beta;Protein kinase domain-containing protein;receptor protein-tyrosine kinase)
- elpc-1 (Elongator complex protein 1)
- elpc-3 (Elongator complex protein 3)
- F32H5.1 (Peptidase C1A papain C-terminal domain-containing protein)
- grd-1 (Ground-like domain-containing protein)
- grd-11 (GRounDhog (hedgehog-like family))
- grd-2 (Ground-like domain-containing protein)
- hars-1 (Histidine--tRNA ligase)
- hog-1 (HintN domain-containing protein)
- K03B8.6 (uncharacterized protein)
- mgl-2 (G-protein coupled receptors family 3 profile domain-containing protein)
- npp-22 (Nucleoporin ndc-1)
- qua-1 (Protein qua-1)
- rfc-1 (Replication factor C subunit 1)
- sptl-1 (Serine palmitoyltransferase 1)
- sptl-2 (Serine palmitoyltransferase 2)
- sptl-3 (Serine palmitoyltransferase 3)
- unc-104 (Kinesin-like protein unc-104)
- vab-10 (Calponin-homology (CH) domain-containing protein;GAR domain-containing protein;Microtubule-actin cross-linking factor 1;Nesprin-1;Spectrin beta chain)
- W07B8.4 (Peptidase C1A papain C-terminal domain-containing protein)
- wnk-1 (Serine/threonine-protein kinase WNK)
- wrt-1 (Warthog protein 1 N-product)
- wrt-4 (Warthog protein 4 N-product)
- wrt-6 (Warthog protein 6 N-product)
- wrt-7 (Warthog protein 1)
- wrt-8 (Warthog protein 8 N-product)
- zfh-2 (Zinc Finger and Homeobox;Zinc finger homeobox protein 4;Zinc finger protein)
